Organism: Candida dubliniensis CD36
Source: Gene Ontology annotations
Aspect: molecular function
Evidence codes: IEA electronic annotation

Genes annotated directly: enables, IEA (6):
CD36_15500 CD36_35440 CD36_00780 MTE1 CNH1 NHX1

Further genes annotated to more specific terms (1):
CD36_45860

GO term: antiporter activity
Enables the active transport of a solute across a membrane by a mechanism whereby two or more species are transported in opposite directions in a tightly coupled process not directly linked to a form of energy other than chemiosmotic energy. The reaction is: solute A(out) + solute B(in) = solute A(in) + solute B(out).
Identifier: GO:0015297
Synonyms: countertransporter activity; exchange transporter activity; solute:solute antiporter activity
Parent terms: is a secondary active transmembrane transporter activity
Child terms with annotated genes: solute:inorganic anion antiporter activity (1)
